CNNM1 (Homo sapiens): relations recorded in MSigDB transcription factor motif sets

CNNM1 has its expression controlled by AHR; ARNT; ELF2; ESR1; ETS2; GATA2; GTF2A1; GTF2A2; GTF3A; MAX; MAZ; MTF1; MYC; SPI1; TCF3; YY1.